bis(tri-n-butyltin)oxide
Homo sapiens, Harmonizome dataset CTD Gene-Chemical Interactions

Link: http://ctdbase.org/detail.go?type=chem&acc=C005961
Set type: chemical
Association: gene-chemical associations by manual literature curation
Measurement: association by literature curation

Genes (117):
AAK1, ABCA5, ACACA, ACLY, ACTA1, ALKBH5, ASTL, ATF3, BYSL, CAMSAP2, CASP3, CBX3, CD5, CHD4, CHM, CYP1A1, CYP1A2, CYP4X1, DCAF8, DDIT3, DDX21, DES, DKC1, DNMT1, DPYSL2,
DYNC1LI1, EIF2S2, EIF4G1, EVL, EZR, FBXW8, FKBP4, GAPVD1, GBF1, GFPT1, GPR45, GPRC5A, GRAP2, H1-2, HMGB2, HNF4A, HNRNPA2B1, HNRNPD, HNRNPU, HSP90AB1, IGF2R, IL13, IL2, IL4, IL5,
IRF2BP2, IRF2BPL, KEAP1, KIF20B, KRT10, LARP1, MAPK1, MATR3, MCM3, MCM4, MSN, MTDH, MUC13, MYH9, NCBP1, NDUFV2, NELFA, NFATC1, NHERF1, NOP58, NPHP3, NPM1, NR4A1, NUCLEOLIN, PDCD5,
PDLIM4, PI4KB, PLEC, PRDX1, PRKAA1, PRKAR1A, PRPF3, PSIP1, PSMA3, PTMA, PTPN6, PTPRC, RALY, RBM39, RBMX, RCC2, RELA, RFC1, RPS10, RPS6KB1, RRM2, SEPTIN9, SGTA, SLC16A1, SLK,
SMC1A, SNX1, SPTAN1, SPTBN1, SRD5A2, SRSF2, SRSF5, STK4, SUB1, TCEA1, TCP1, TMPO, TOP2B, TPD52L2, UBA1, UBXN1, ZCRB1
